familial temporal lobe epilepsy 7
Homo sapiens, Rat Genome Database disease ontology annotations

A temporal lobe epilepsy characterized by autosomal dominant inheritance of focal seizures with prominent auditory symptoms and that has material basis in heterozygous mutation in the RELN gene on chromosome 7q22.

Identifier: DOID:0060751
Synonyms: ETL7
Parent terms: is a autosomal dominant disease; is a temporal lobe epilepsy
Evidence codes: IAGP association of genotype and phenotype

Genes annotated directly (1):
- RELN (reelin): IAGP from ClinVar; IAGP from OMIM; IAGP from ClinVar PMID:10973257; 10 more
